# ZNF695 (zinc finger protein 695)

Organism: Homo sapiens
Source: ChEA3 tissue library, colon
Content: genes co-expressed with the factor in samples of this tissue

Co-expressed genes (300):
AUNIP, MCM8, BRIP1, ESCO2, CENPL, ZNF121, ACTR3B, KIF18A, CEP78, RPGRIP1L, MED17, STIL, PARPBP, DDX10, PAXIP1, CNOT7, NAA25, TEX10, CCNYL2, PLK4, UTP15, FIRRM, KRR1, NUP35, FANCB,
TRIM59, AC004381.6, GINS3, WDR3, QTRT2, GSTCD, G2E3, MTPAP, RBM28, ZGRF1, HELLS, CEP97, GSTO2, VIRMA, CHAF1B, FANCD2, TTL, FANCM, KIF14, ZNF286A, HBS1L, BLM, FBXO22, TUBGCP4, CHEK1,
PPAT, XRCC2, CCDC138, MMS22L, HACD3, DDX52, RTKN2, METTL16, PNO1, MTBP, FER, CCDC77, ZNF714, NAA15, ICE2, ZNF616, MRPS23, AACSP1, NOM1, ITGB3BP, CFAP418, FBXO5, DIAPH3, WDR12, USP37,
KICS2, EXO1, COA7, EXOSC9, GVQW1, POTEI, PLD6, DIS3, DDX18, ZNF16, NEU3, GINS1, TIPIN, CCDC15, TICRR, DNAH10, ZNF639, PCNX4, MPHOSPH9, DDHD1, ATAD5, NUP107, ZNF584, GINS4, MCM10,
EXOSC2, CEP152, MTAP, PDE12, MEMO1, CIP2A, KNL1, NEK2, SASS6, DDX55, DNTTIP2, METTL8, SIM2, DHX57, USP46, CEP76, PRR11, NLN, ORC1, STXBP4, SEH1L, HAUS6, ZNF280C, SHQ1, ANAPC1,
FAM161A, KIF20B, COA1, CPSF2, CCT6A2P, HSPA4L, ODAD2, WDR5B, TTF2, CAPS2, CEP128, ZNG1E, RP11-646I6.3, NKIRAS1, ARHGAP11B, B3GALNT2, DDX19A, AP1S3, CDIN1, GDAP1, SUPV3L1, THOC5, ZNF620, NDUFAF5, LRRC8E,
DCAF13, BRCA2, EIF4E, NKAPD1, RP11-631M21.7, PTCD2, NAF1, ZNF286B, CEP135, MCOLN3, KIF23, B3GNT4, ANKRD18DP, EDRF1, SLC25A30, POFUT3, POLR1B, GMPS, PIAS2, STK3, MTF2, EXOG, INTS7, DEPDC1, POLA1,
ERCC6L, ZNG1A, ASB14, ZNF594, PCGF6, CCP110, SRRD, TAF1A, MED12L, ZNF37A, AFG2A, RCN2, ZCCHC4, KIF24, RP11-749H20.3, NIFK, NUP155, CFAP157, CCDC150, ATP6V1E2, RBL1, TERF1, CENPF, SPC24, CKAP2L,
CENPI, NEIL3, TFAP4, GNL2, SKA1, RP11-453N18.1, COL6A6, DEPDC1B, RP5-1063M23.3, ZNF621, LRRC37A9P, MOCS3, VN1R2, FAF1, RRP15, DNAJC2, MAD2L1, FAM111B, ZNF680, ZNF8-ERVK3-1, GRIN2B, CHRNA5, NUDCD2, RADX, SGO2,
ZNF887P, NPHP1, HEATR6, WDR89, RXYLT1, RAD18, SYCP2L, RFC3, TYRO3, AC000367.1, SHCBP1, NCAPG, MDH1B, ASPM, ALDH7A1, ZRANB3, SEPTIN14P12, CDCA2, IPO9, FBXO45, NRDE2, CPAP, DNAH11, RSRC1, RFWD3,
ZBTB35, GRHL1, FAM151B, TRMT5, RNF8, CMSS1, MYH15, ORC2, KIAA1549, ADGRV1, PTCD3, TYW5, UTP25, POLR3G, SUV39H2, KCNJ14, GEMIN2, KNOP1, C1QL3, CCDC148, CCSAP, NUP37, NIT2, EBLN2, FAM204A,
USP49, GARNL3, WDR76, CSPP1, DTL, INTS2, DNAH6, SLC35D4, RAD9B, ZNF670, PPP1R1C, DBF4, CEP57L1, THEM4, FANCI, BUB1, NUP93, SF3B3, ZNF114, ITPRIPL1, BRCA1, SLC9A7, DPY19L1P1, PUS7L, BCO2
